Organism: Homo sapiens
Source: DisGeNET, curated associations
Class: Disease or Syndrome

Associated genes (4):
- SBDS (SBDS ribosome maturation factor): score 1.00; CLINGEN, CTD, GENOMICS_ENGLAND; 9 papers
- DNAJC21 (DnaJ heat shock protein family (Hsp40) member C21): score 0.52; CTD, ORPHANET; 1 papers
- SRP54 (signal recognition particle 54): score 0.51; CTD, ORPHANET; 1 papers
- EFL1 (elongation factor like GTPase 1): score 0.39; ORPHANET; 1 papers

Disease: Shwachman syndrome
UMLS: C0272170
